microRNA set: USP45
Species: Homo sapiens
Database: miEAA, miRTarBase mature

microRNAs (24):
- hsa-let-7f-5p
- hsa-miR-192-5p
- hsa-miR-3145-3p
- hsa-miR-3148
- hsa-miR-3149
- hsa-miR-32-5p
- hsa-miR-3662
- hsa-miR-4668-5p
- hsa-miR-4777-5p
- hsa-miR-518d-5p
- hsa-miR-518e-5p
- hsa-miR-518f-5p
- hsa-miR-519a-5p
- hsa-miR-519b-5p
- hsa-miR-519c-5p
- hsa-miR-520c-5p
- hsa-miR-520g-5p
- hsa-miR-522-5p
- hsa-miR-523-5p
- hsa-miR-526a-5p
- hsa-miR-630
- hsa-miR-665
- hsa-miR-6783-5p
- hsa-miR-6873-5p
